Organism: Homo sapiens
Source: Human Phenotype Ontology gene annotations

Genes with this phenotype in their diseases (1):
- COMP (cartilage oligomeric matrix protein): pseudoachondroplasia (OMIM:177170)

Phenotype: Fragmented, irregular epiphyses
Identifier: HP:0005063
Synonyms: Fragmented, irregular end part of bone
Parent terms: is a Irregular epiphyses; is a Fragmented epiphyses
